negative regulation of protein localization to centrosome (GO:1904780)
Homo sapiens, miEAA, GO Annotations indirect mature

microRNAs (131):
hsa-let-7b-3p hsa-miR-3910 hsa-miR-6875-5p hsa-miR-6834-5p hsa-miR-155-5p hsa-miR-3689c hsa-miR-567 hsa-miR-4691-5p hsa-miR-92a-3p hsa-miR-545-5p hsa-miR-34c-5p hsa-miR-98-5p hsa-miR-376a-2-5p hsa-miR-8055 hsa-miR-6779-5p hsa-miR-506-5p hsa-miR-4500 hsa-miR-3689a-3p hsa-miR-98-3p hsa-let-7i-5p hsa-miR-7106-5p hsa-miR-3149 hsa-miR-452-3p hsa-miR-892c-5p hsa-miR-4458
hsa-miR-8075 hsa-miR-3190-3p hsa-miR-30d-3p hsa-miR-9500 hsa-miR-4510 hsa-miR-4768-3p hsa-miR-3975 hsa-miR-4657 hsa-miR-1273h-5p hsa-let-7e-5p hsa-let-7d-5p hsa-miR-455-5p hsa-miR-3927-3p hsa-miR-890 hsa-miR-10b-3p hsa-miR-3978 hsa-miR-6749-3p hsa-miR-3925-3p hsa-miR-146b-5p hsa-miR-449a hsa-miR-124-3p hsa-miR-6077 hsa-miR-6130 hsa-miR-6795-3p hsa-miR-940
hsa-miR-6833-5p hsa-miR-6074 hsa-miR-375-3p hsa-miR-3126-5p hsa-miR-580-3p hsa-miR-30c-1-3p hsa-let-7b-5p hsa-let-7a-5p hsa-let-7g-5p hsa-miR-583 hsa-miR-300 hsa-miR-142-3p hsa-miR-1226-5p hsa-miR-4650-5p hsa-miR-4728-5p hsa-miR-628-5p hsa-let-7c-5p hsa-let-7a-3p hsa-miR-4643 hsa-miR-320a-3p hsa-miR-6788-5p hsa-miR-7977 hsa-miR-27a-5p hsa-miR-4789-3p hsa-miR-3679-3p
hsa-miR-30b-3p hsa-miR-484 hsa-let-7f-5p hsa-miR-3714 hsa-miR-30e-3p hsa-miR-6133 hsa-miR-34a-5p hsa-miR-5088-5p hsa-miR-6831-5p hsa-miR-222-5p hsa-miR-6883-5p hsa-miR-887-5p hsa-miR-4491 hsa-miR-6734-5p hsa-miR-4667-3p hsa-miR-5100 hsa-miR-30a-3p hsa-miR-6893-5p hsa-miR-6881-3p hsa-miR-3689b-3p hsa-miR-6780a-5p hsa-miR-6780a-3p hsa-miR-3942-3p hsa-miR-6785-5p hsa-miR-449b-5p
hsa-miR-6734-3p hsa-miR-7-5p hsa-miR-16-5p hsa-miR-149-3p hsa-miR-506-3p hsa-miR-6799-5p hsa-miR-6887-3p hsa-miR-297 hsa-miR-4722-5p hsa-miR-466 hsa-miR-6808-5p hsa-miR-6079 hsa-miR-30c-2-3p hsa-miR-190a-3p hsa-miR-130b-5p hsa-miR-3667-3p hsa-miR-675-3p hsa-miR-6129 hsa-miR-3158-3p hsa-miR-381-3p hsa-miR-548au-3p hsa-miR-4666a-3p hsa-miR-4446-3p hsa-miR-6826-3p hsa-miR-3662
hsa-let-7f-1-3p hsa-miR-6792-3p hsa-miR-6127 hsa-miR-3920 hsa-miR-7111-3p hsa-miR-100-5p
